Organism: Homo sapiens
Source: miEAA, NPInter mature

microRNAs (1):
hsa-miR-409-5p

microRNA set: XXbac-BPG308K3.6
